Set: TG(20:4(5Z,8Z,11Z,14Z)/16:1(9Z)/20:5(5Z,8Z,11Z,14Z,17Z))
Species: Homo sapiens
Database: Harmonizome dataset HMDB Metabolites of Enzymes
Link: http://www.hmdb.ca/metabolites/HMDB54107
Set type: metabolite
Association: protein-metabolite associations by manual literature curation
Measurement: association by literature curation

Genes (34):
- APOA1 (apolipoprotein A1)
- APOA4 (apolipoprotein A4)
- APOA5 (apolipoprotein A5)
- APOB (apolipoprotein B)
- APOC3 (apolipoprotein C3)
- APOE (apolipoprotein E)
- CD36 (CD36 molecule (CD36 blood group))
- CEL (carboxyl ester lipase)
- CES1 (carboxylesterase 1)
- CETP (cholesteryl ester transfer protein)
- CPT1A (carnitine palmitoyltransferase 1A)
- CPT1B (carnitine palmitoyltransferase 1B)
- CPT2 (carnitine palmitoyltransferase 2)
- DGAT1 (diacylglycerol O-acyltransferase 1)
- DGAT2 (diacylglycerol O-acyltransferase 2)
- LIPA (lipase A, lysosomal acid type)
- LIPC (lipase C, hepatic type)
- LIPE (lipase E, hormone sensitive type)
- LIPF (lipase F, gastric type)
- LIPG (lipase G, endothelial type)
- LPL (lipoprotein lipase)
- MGLL (monoglyceride lipase)
- MOGAT1 (monoacylglycerol O-acyltransferase 1)
- MOGAT2 (monoacylglycerol O-acyltransferase 2)
- MOGAT3 (monoacylglycerol O-acyltransferase 3)
- MTTP (microsomal triglyceride transfer protein)
- P4HB (prolyl 4-hydroxylase subunit beta)
- PLB1 (phospholipase B1)
- PNLIP (pancreatic lipase)
- PNLIPRP1 (pancreatic lipase related protein 1)
- PNLIPRP2 (pancreatic lipase related protein 2 (gene/pseudogene))
- PNPLA3 (patatin like domain 3, 1-acylglycerol-3-phosphate O-acyltransferase)
- PNPLA4 (patatin like domain 4, phospholipase and triacylglycerol lipase)
- SLC27A1 (solute carrier family 27 member 1)
